Organism: Drosophila melanogaster
Source: Alliance of Genome Resources disease annotations
Evidence codes: IEA electronic annotation

Associated genes (1):
- RagC-D (Ras-related GTP binding C/D): implicated via orthology, IEA based on RRAGD (Hsa)

Disease: renal hypomagnesemia 7, with or without dilated cardiomyopathy
A hypomagnesemia characterized by renal salt wasting resulting in hypomagnesemia with secondary effects such as hypokalemia or hypocalcemia that has material basis in heterozygous mutation in the RRAGD gene on chromosome 6q15.
Identifier: DOID:0060972
Synonyms: HOMG7; RRAGD-RELATED CONDITION
Parent terms: is a autosomal dominant disease; is a primary hypomagnesemia; is a renal tubular transport disease
